# platelet dense tubular network membrane

Organism: Homo sapiens
Source: Harmonizome dataset GO Cellular Component Annotations 2023
Set type: cellular component
Association: gene-cellular component associations from curated gene annotations
Measurement: association by literature curation

The lipid bilayer surrounding the platelet dense tubular network. (Gene Ontology, GO_0031095)

Genes (9):
- ATP2A1 (ATPase sarcoplasmic/endoplasmic reticulum Ca2+ transporting 1)
- ATP2A2 (ATPase sarcoplasmic/endoplasmic reticulum Ca2+ transporting 2)
- ATP2A3 (ATPase sarcoplasmic/endoplasmic reticulum Ca2+ transporting 3)
- DMTN (dematin actin binding protein)
- EHD1 (EH domain containing 1)
- IRAG1 (inositol 1,4,5-triphosphate receptor associated 1)
- ITPR1 (inositol 1,4,5-trisphosphate receptor type 1)
- ITPR2 (inositol 1,4,5-trisphosphate receptor type 2)
- ITPR3 (inositol 1,4,5-trisphosphate receptor type 3)

Link: http://amigo.geneontology.org/amigo/term/GO:0031095
